Organism: Homo sapiens
Source: Harmonizome dataset GWAS Catalog SNP-Phenotype Associations
Set type: phenotype
Association: gene-phenotype associations by manual GWAS curation
Measurement: genetic association by data aggregation from genome-wide association and other genetic association studies

Genes (28):
- NELL1 (neural EGFL like 1)
- VTA1 (vesicle trafficking 1)
- PIEZO2 (piezo type mechanosensitive ion channel component 2)
- LOC339529
- ARHGAP29 (Rho GTPase activating protein 29)
- SEC31B (SEC31 homolog B, COPII component)
- LINC00511 (long independently transcribed non-coding RNA 511)
- TMC6 (transmembrane channel like 6)
- FMN2 (formin 2)
- ARMC9 (armadillo repeat containing 9)
- EYA2 (EYA transcriptional coactivator and phosphatase 2)
- MIPEPP3 (mitochondrial intermediate peptidase pseudogene 3)
- GRIN2A (glutamate ionotropic receptor NMDA type subunit 2A)
- SLC35F1 (solute carrier family 35 member F1)
- MPZL3 (myelin protein zero like 3)
- LOC101927998
- ADARB2 (adenosine deaminase RNA specific B2 (inactive))
- ARRB1 (arrestin beta 1)
- EFCAB11 (EF-hand calcium binding domain 11)
- THSD4 (thrombospondin type 1 domain containing 4)
- KLRD1 (killer cell lectin like receptor D1)
- ZNF626 (zinc finger protein 626)
- CYP19A1 (cytochrome P450 family 19 subfamily A member 1)
- AGO2 (argonaute RISC catalytic component 2)
- STOX2 (storkhead box 2)
- PHF10 (PHD finger protein 10)
- JAZF1 (JAZF zinc finger 1)
- ADAM12 (ADAM metallopeptidase domain 12)

Set: Thiazide-induced adverse metabolic effects in hypertensive patients
Link: https://www.ebi.ac.uk/gwas/search?query=Thiazide-induced adverse metabolic effects in hypertensive patients
